Gene class: Kidney - Macrophages (cell type enriched in tissue)
Species: Homo sapiens
Database: Human Protein Atlas

Genes (207):
ADAP2, ADORA3, ALOX15B, ALOX5AP, ARL11, ASF1B, ATP6V0A1, AVPR1B, BAG3, BCAT1, BCL6-AS1, BHLHA15, C19orf38, C1orf162, C1QA, C1QB, C1QC, C3AR1, C5AR1, CACNA2D2, CD14, CD163, CD163L1, CD209, CD300C,
CD300E, CD300H, CD33, CD86, CEACAM4, CEP85, CFP, CGN, CHRD, CLEC4E, CLEC4G, CLEC5A, CLEC7A, CLUH, CNR1, CRYBB1, CSF1R, CYBB, DOK3, DOT1L, DPP3, EBI3, EMILIN3, EPPK1, F13A1,
F2RL1, FAM20A, FCER1G, FCGR1A, FCGR2A, FCGR3A, FGD2, FGFR2, FOLR2, FPR1, FPR2, FPR3, GALNT2, GCNT3, GNA15, GPR34, GPR82, GPR84, GPRIN1, HAL, HCK, HK3, HKDC1, HMGCR, HP,
IGLON5, IGSF21, IGSF3, IL10, IL1B, IL2RA, IPO4, ITGAM, ITGB2, KCNC3, KLHL11, KRT8, LAIR1, LAPTM5, LHFPL5, LILRA1, LILRA2, LILRA5, LILRA6, LILRB2, LILRB4, LILRB5, LIPN, LPCAT3, LPIN3,
LRG1, LRRC25, LTF, LY86, LYVE1, LYZ, MAFG, MAP3K9, MARCO, MCEMP1, MRC1, MS4A4A, MS4A4E, MS4A6A, MS4A7, MSR1, NCF2, NCR3LG1, NEUROG3, NHS, NLRC4, NLRP12, OSCAR, P2RY13, P2RY6,
PALM3, PAQR4, PCDH1, PCDHA13, PLAGL2, PLB1, PLEKHS1, PLTP, POR, PROSER3, PRSS36, PSORS1C2, PTPN1, RAB20, RASGRP4, RBM15, RETN, RGS18, RNASE2, RNASE6, RNF175, RNF213, S100A9, SAA1, SAA2,
SELPLG, SERPINA3, SGK1, SH3BP2, SIGLEC1, SIGLEC10, SIGLEC12, SIGLEC14, SIGLEC16, SIGLEC5, SIGLEC9, SIRPB2, SLC11A1, SLC12A7, SLC16A3, SLC1A3, SLC27A4, SLC34A2, SLC35F6, SLC37A2, SLC39A12, SLC52A3, SLC6A20, SLCO2B1, SPATC1,
SPDYE6, SPI1, SPINK13, STAB1, STBD1, STRA8, TIPE2, TLR2, TLR8, TMEM121B, TMEM236, TMIGD3, TMPPE, TNFRSF11A, TRAF4, TREM2, TRIB1, TRIM38, TRPM2, TSSK4, TTC39A, TUBA1A, TUBA4A, TUBB1, TUBB2A,
TUBB4B, TYROBP, VENTX, VSIG4, XBP1, ZBED6, ZC3H12C
